# severe combined immunodeficiency

Organism: Homo sapiens
Source: Rat Genome Database disease ontology annotations
Evidence codes: EXP inferred from experiment; IAGP association of genotype and phenotype; IEP expression pattern; ISO sequence orthology

A combined T cell and B cell immunodeficiency that is caused by a defect in infection-fighting immune cells resulting in individuals with non-functional immune systems.

Genes annotated directly (39):
- ADA (adenosine deaminase): IAGP from ClinVar; IAGP from ClinVar PMID:16825284; IAGP from ClinVar PMID:17001642; 3 more
- AK2 (adenylate kinase 2): EXP from CTD PMID:19043416; IAGP from ClinVar; IAGP from ClinVar PMID:34814161
- CD247 (CD247 molecule): IAGP from ClinVar; IAGP from ClinVar PMID:17170122
- CD3D (CD3 delta subunit of T-cell receptor complex): EXP from CTD PMID:15546002; IAGP from ClinVar; IAGP PMID:14602880; 1 more
- CD3E (CD3 epsilon subunit of T-cell receptor complex): EXP from CTD PMID:15546002; IAGP from ClinVar; IAGP from ClinVar PMID:15546002
- CD3G (CD3 gamma subunit of T-cell receptor complex): IAGP from ClinVar; IAGP from ClinVar PMID:1635567
- CHD7 (chromodomain helicase DNA binding protein 7): IAGP from ClinVar PMID:25741868
- CIITA (class II major histocompatibility complex transactivator): IAGP from ClinVar PMID:28492532
- CLCN5 (Cl-/H+ antiporter 5): IAGP from ClinVar PMID:25741868
- DCLRE1C (DNA cross-link repair 1C): IAGP from ClinVar; IAGP from ClinVar PMID:11336668; IAGP from ClinVar PMID:12406895; 4 more | susceptibility, IAGP PMID:11336668
- DOCK8 (dedicator of cytokinesis 8): IAGP from ClinVar; IAGP from ClinVar PMID:14722525
- EPO (erythropoietin): ISO PMID:19826948
- IL2 (interleukin 2): IEP PMID:2342538
- IL2RG (interleukin 2 receptor subunit gamma): IAGP from ClinVar; IAGP from ClinVar PMID:17576681; IAGP PMID:7557965
- IL7R (interleukin 7 receptor): IAGP from ClinVar PMID:15661025; IAGP from ClinVar PMID:17201233; IAGP from ClinVar PMID:17827065; 6 more
- INPP5D (inositol polyphosphate-5-phosphatase D): IAGP from ClinVar PMID:25741868
- JAK3 (Janus kinase 3): EXP from CTD PMID:15220007; IAGP from ClinVar; IAGP from ClinVar PMID:10900158; 7 more | treatment, ISO PMID:9427607
- KDM2B (lysine demethylase 2B): IAGP from ClinVar PMID:25741868
- LCK (LCK proto-oncogene, Src family tyrosine kinase): IAGP from ClinVar PMID:27748010
- LIG4 (DNA ligase 4): IAGP from ClinVar PMID:28492532
- LOC126861898: IAGP from ClinVar PMID:10521296
- MTHFD1 (methylenetetrahydrofolate dehydrogenase, cyclohydrolase and formyltetrahydrofolate synthetase 1): IAGP from ClinVar; IAGP from ClinVar PMID:21813566; IAGP from ClinVar PMID:25633902
- MYH7 (myosin heavy chain 7): IAGP from ClinVar PMID:10521296
- MYOC (myocilin): IAGP from ClinVar PMID:10545602
- NAA10 (N-alpha-acetyltransferase 10, NatA catalytic subunit): IAGP from ClinVar PMID:25741868
- NHEJ1 (non-homologous end joining factor 1): IAGP from ClinVar PMID:16439204
- PGM3 (phosphoglucomutase 3): IAGP from ClinVar; IAGP from ClinVar PMID:17548465; IAGP from ClinVar PMID:25741868
- PNP (purine nucleoside phosphorylase): IAGP from ClinVar PMID:1384322; IAGP from ClinVar PMID:22132981; IAGP from ClinVar PMID:24767876
- PRKDC (protein kinase, DNA-activated, catalytic subunit): ISO PMID:22981234; ISO PMID:9122213
- PTPRC (protein tyrosine phosphatase receptor type C): IAGP from ClinVar; IAGP PMID:11145714
- RAC2 (Rac family small GTPase 2): IAGP from ClinVar PMID:25741868
- RAG1 (recombination activating 1): IAGP from ClinVar PMID:10891452; IAGP from ClinVar PMID:11133745; IAGP from ClinVar PMID:11313270; 10 more
- RAG2 (recombination activating 2): IAGP from ClinVar PMID:10777560; IAGP from ClinVar PMID:18033247; IAGP PMID:8810255; 1 more
- RFX5 (regulatory factor X5): IAGP from ClinVar PMID:10079298; IAGP PMID:7744245; IAGP PMID:9401005
- RFXANK (regulatory factor X associated ankyrin containing protein): IAGP PMID:12618906
- TAPBP (TAP binding protein): IAGP PMID:12149238
- TFRC (transferrin receptor): EXP from CTD PMID:26642240
- VDAC2 (voltage dependent anion channel 2): IAGP from ClinVar PMID:25741868
- ZAP70 (zeta chain of T cell receptor associated protein kinase 70): EXP from CTD PMID:8202713; IAGP from ClinVar PMID:27759478; IAGP from ClinVar PMID:28492532; 1 more

Genes annotated directly: IAGP from ClinVar (5):
- CORO1A (coronin 1A)
- MALT1 (MALT1 paracaspase)
- FOXN1 (forkhead box N1)
- IKBKB (inhibitor of nuclear factor kappa B kinase subunit beta)
- STK4 (serine/threonine kinase 4)

Further genes annotated to more specific terms (19):
ACVRL1 ALDH4A1 ARID1B BCL11B CARD11 CTPS1 EXTL3 KIF7 NBN ORAI1 PIBF1 PSMB10 RFXAP RHOH SALL4 STIM1 TAP1 TAP2 TXNDC15

Identifier: DOID:627
Synonyms: Bare Lymphocyte Syndrome; bare lymphocyte syndromes; combined T and B cell inborn immunodeficiency; familial reticuloendothelioses; Familial Reticuloendotheliosis; SCID
Parent terms: is a combined immunodeficiency; is a Infant, Newborn, Diseases; is a DNA Repair-Deficiency Disorders
Child terms with annotated genes: MHC class I deficiency (3); Omenn syndrome (3); recombinase activating gene 1 deficiency (1); recombinase activating gene 2 deficiency (1); X-linked severe combined immunodeficiency (1); CD3epsilon deficiency (1); coronin-1A deficiency (2); reticular dysgenesis (1); T-cell immunodeficiency, congenital alopecia, and nail dystrophy (1); severe combined immunodeficiency 105 (1); immunodeficiency 121 (1); severe combined immunodeficiency 124 (1); severe combined immunodeficiency with sensitivity to ionizing radiation (3); severe combined immunodeficiency, autosomal recessive, T cell-negative, B cell-negative, NK cell-positive (8); severe combined immunodeficiency 104 (5); immunodeficiency 22 (1); immunodeficiency 24 (1); immunodeficiency 48 (1); immunodeficiency 11A (1); immunodeficiency 15B (1); immunodeficiency 26 (1); immunodeficiency 10 (1); immunodeficiency 19 (1); immunodeficiency 9 (1); immunodeficiency 49 (1); adenosine deaminase deficiency (4); MHC class II deficiency (6); T-Cell Immunodeficiency, Recurrent Infections, and Autoimmunity with or without Cardiac Malformations (1); Immunoskeletal Dysplasia with Neurodevelopmental Abnormalities (1); Short-Limb Skeletal Dysplasia with Severe Combined Immunodeficiency (1); Severe Combined Immunodeficiency, Autosomal Recessive, T Cell-Negative, B Cell-Positive, NK Cell-Negative (1)
